Gene list: mir143
Species: Homo sapiens
Database: Harmonizome dataset GeneRIF Biological Term Annotations
Set type: biological term
Association: gene-biological term associations from literature-supported statements describing functions of genes
Measurement: association by literature curation

Genes (44):
AFF1, AIM2, API5, BCL2, DNMT3A, FNDC3B, HK2, HRAS, IL13RA1, INHBA, IRS1, KMT2A, KRAS, KRT14, KRT8, MAPK7, MDM2, MIR106A, MIR125B1, MIR125B2, MIR143, MIR145, MIR150, MIR155, MIR181A1,
MIR199A1, MIR199A2, MIR200B, MIR205, MIR21, MIR215, MIR223, MYO6, NOTCH1, NOTCH2, OSBPL8, PRKCE, PTGS2, PYCARD, TGFB1, TLR2, TLR3, TP53, VCAN
